Organism: Homo sapiens
Source: Harmonizome dataset Roadmap Epigenomics Histone Modification Site Profiles (part 2 of 2)
Set type: histone modification site profile
Association: gene-histone modification site profile associations by modification of histone near gene in cell or tissue
Measurement: histone DNA-binding by ChIP-seq

Genes, continued:
MIR4443, MIR4449, MIR4454, MIR4460, MIR4482, MIR4515, MIR4522, MIR4526, MIR4654, MIR4660, MIR4683, MIR4686, MIR4696, MIR4707, MIR4708, MIR4727, MIR4733, MIR4736, MIR4744, MIR4762, MIR484, MIR497HG, MIR521-2, MIR548J, MIR570,
MIR574, MIR601, MIR611, MIR676, MIR92B, MIS18BP1, MITD1, MKKS, MKLN1, MLC1, MLF1, MLH1, MLNR, MMAB, MMACHC, MMADHC, MME, MMP16, MMP19, MMP2, MMUT, MOBP, MORF4L1, MORN1, MPHOSPH10,
MPI, MPLKIP, MPRIP, MPZ, MPZL1, MPZL2, MPZL3, MRC2, MRM3, MRPL1, MRPL11, MRPL18, MRPL19, MRPL2, MRPL22, MRPL24, MRPL3, MRPL30, MRPL32, MRPL35, MRPL42, MRPL47, MRPL49, MRPL50, MRPL51,
MRPL52, MRPL58, MRPS12, MRPS15, MRPS16, MRPS18A, MRPS18C, MRPS21, MRPS28, MRPS30, MRPS35, MRPS6, MRPS9, MS4A15, MSANTD1, MSANTD2, MSC, MSH2, MSL1, MSL2, MSRA, MSRB1, MST1, MSX2P1, MT1E,
MT1H, MTAP, MTARC2, MTCH2, MTCL3, MTDH, MTERF1, MTF2, MTFR1L, MTHFD2, MTHFS, MTHFSD, MTIF2, MTMR2, MTMR7, MTPAP, MUC17, MUS81, MVB12A, MVB12B, MVK, MXI1, MYBPC2, MYD88, MYH10,
MYH14, MYH2, MYL12A, MYL12B, MYL4, MYLIP, MYLK-AS1, MYLK3, MYNN, MYO15B, MYO1F, MYO3A, MYO6, MYOF, MYT1L, MZB1, N4BP2L1, N4BP2L2, NAA15, NAA16, NAA38, NAA40, NAA50, NAALAD2, NABP1,
NADK2, NAMPT, NAP1L4, NAPEPLD, NAT10, NAV2-AS4, NBAS, NBR1, NCAPD2, NCK1, NCOA2, NCOA3, NCOA4, NCR1, NCSTN, NDE1, NDFIP1, NDUFA12, NDUFA2, NDUFA5, NDUFA7, NDUFAF2, NDUFAF3, NDUFAF7, NDUFB1,
NDUFB11, NDUFB2, NDUFB3, NDUFB4, NDUFB5, NDUFB7, NDUFB9, NDUFS1, NDUFS3, NDUFS4, NDUFS5, NDUFS8, NECAP1, NECTIN3, NECTIN4, NEFL, NEFM, NEGR1, NEK11, NEK3, NEK9, NELFA, NEURL3, NF1, NFASC,
NFAT5, NFE2, NFE2L2, NFKBIZ, NFX1, NGF, NGRN, NHEG1, NHERF2, NHLH2, NHLRC1, NHLRC2, NHSL1-AS1, NICN1, NIFK, NINJ2, NINL, NIP7, NIPAL3, NIPSNAP1, NKX6-1, NLN, NLRP12, NME1, NME1-NME2,
NME9, NMNAT2, NMRK2, NMU, NNAT, NOL11, NOL12, NOL3, NOL8, NOLC1, NONO, NOP10, NOP16, NOP58, NPAT, NPBWR1, NPC1L1, NPEPL1, NPHS1, NPM1, NPR1, NPTN, NPY, NQO1, NRAS,
NRBF2, NRP1, NSD3, NSMCE1, NSRP1, NT5C2, NTF3, NTN5, NTNG1, NTSR1, NUBP1, NUCKS1, NUDCD3, NUDT15, NUDT16, NUDT16L2P, NUDT5, NUFIP2, NUMA1, NUMBL, NUP107, NUP160, NUP205, NUP35, NUP42,
NUP85, NUP88, NUPR1, NUSAP1, NVL, NXPE3, OBI1, OCIAD1, ODAD3, ODAD4, ODF2L, ODF4, ODR4, OGA, OGT, OIP5, OLFML1, OLFML2A, OLFML3, ONECUT2, OPTN, OR10S1, OR51I2, OR51M1, OR6P1,
ORC1, ORC6, ORMDL1, ORMDL2, OSBP, OSBPL1A, OSBPL7, OSBPL9, OSGEP, OSGIN2, OSMR, OST4, OTUD5, OTX1, OXA1L, OXSR1, P2RX4, P2RX5, P2RX5-TAX1BP3, P3H4, P4HB, PAAF1, PABPC4L, PAFAH1B2, PAFAH2,
PAH, PAIP1, PAIP2, PALMD, PALS1, PAMR1, PAN3, PANK1, PANK2, PANX1, PAOX, PAPOLA, PAPSS1, PAQR8, PARL, PARM1, PARP1, PARP12, PARP2, PARP4, PARPBP, PATL1, PAX1, PAX4, PBDC1,
PBX3, PC, PCBD2, PCBP1, PCBP1-AS1, PCCB, PCDH20, PCDHAC2, PCDHB15, PCDHB3, PCDHGA11, PCK2, PCLAF, PCLO, PCM1, PCNT, PCNX1, PCNX4, PCP4, PCSK1, PCSK4, PCYT1A, PDAP1, PDCD10, PDE1B,
PDE3A, PDE3B, PDGFC, PDGFD, PDHA2, PDK1, PDZD8, PEG10, PELI2, PELI3, PERM1, PET100, PEX1, PEX11G, PEX13, PEX3, PEX7, PFDN1, PFKFB2, PFKL, PFKM, PFN1, PFN4, PGAM2, PGP,
PGRMC2, PHACTR4, PHETA2, PHF10, PHF21A, PHF8, PHOX2B, PHRF1, PHYHIP, PIAS3, PICALM, PICK1, PID1, PIGN, PIGP, PIGV, PIK3CD-AS1, PIM1, PIP5KL1, PIWIL3, PJA2, PJVK, PKHD1, PLAAT1, PLAAT5,
PLAC9, PLAT, PLBD2, PLCL2, PLEK2, PLEKHA3, PLEKHA4, PLEKHA8P1, PLEKHG5, PLK1, PLK3, PLK4, PLOD1, PLOD2, PLPP1, PLRG1, PLXDC2, PML, PMM1, PMS1, PNMA8A, PNO1, PNRC2, POGK, POGLUT3,
POGZ, POLA2, POLDIP3, POLE2, POLH, POLR1A, POLR1C, POLR1H, POLR2A, POLR2H, POLR2I, POLR3F, POLR3G, PON2, POU6F1, PPA2, PPARGC1B, PPBP, PPCS, PPDPF, PPFIA2, PPHLN1, PPIL1, PPIL4, PPM1G,
PPME1, PPP1CB, PPP1R12B, PPP1R7, PPP1R8, PPP2CA, PPP2R1A, PPP2R1B, PPP2R3C, PPP2R5A, PPP3CA-DT, PPP3CC, PPP4R1, PPP4R3B, PPP6R3, PPWD1, PQBP1, PRC1, PRCC, PRCP, PRDM10, PRDM6, PRDM9, PRECSIT, PRELID1,
PRICKLE2, PRIM1, PRIM2, PRIMPOL, PRKAA1, PRKAA2, PRKAB2, PRKCG, PRKCI, PRKCSH, PRKRA, PRKRIP1, PRLR, PRMT1, PRMT9, PROKR1, PROP1, PRORP, PROS1, PROSER1, PRPF38A, PRPF38B, PRPF4, PRPF40A, PRR13,
PRR14, PRRC1, PRRC2C, PRSS23, PRSS30P, PRSS33, PRTFDC1, PRUNE2, PSAT1, PSENEN, PSMA1, PSMA2, PSMA5, PSMA6, PSMB2, PSMB6, PSMC3, PSMC5, PSMC6, PSMD5, PSME2, PSORS1C2, PSPH, PSTK, PTBP2,
PTCD2, PTCD3, PTDSS2, PTER, PTGDR, PTGER3, PTGES3, PTGIS, PTGR2, PTK2, PTP4A1, PTPN14, PTPN23, PTPN4, PTPN5, PTPRR, PTPRZ1, PTRH1, PTRH2, PTS, PUF60, PUS7, PUSL1, PVR, PWP1,
PXMP4, PXT1, PYCR3, QARS, QSOX1, QTRT2, RAB10, RAB13, RAB19, RAB1A, RAB21, RAB25, RAB31, RAB38, RAB39A, RAB3D, RAB3GAP2, RAB4B, RAB4B-EGLN2, RAB5A, RAB5IF, RAD1, RAD17, RAD23B, RAD50,
RAD51, RAD51C, RAD54L, RAI1, RALBP1, RALGAPB, RALYL, RAMP3, RAP1A, RAPGEF5, RAPGEF6, RAPGEFL1, RARRES2, RASA1, RASGEF1B, RASL11B, RASSF10, RASSF3, RASSF6, RASSF9, RB1CC1, RBBP4, RBBP5, RBBP6, RBL1,
RBL2, RBM10, RBM12, RBM12B-AS1, RBM14, RBM14-RBM4, RBM15, RBM15B, RBM19, RBM25, RBM26, RBM26-AS1, RBM34, RBM38, RBM4, RBM43, RBM48, RBM7, RBM8A, RBMXL1, RBPJ, RBSN, RCAN3, RCAN3AS, RCHY1,
RCL1, RDH5, REC8, RECQL, RECQL5, REEP2, REEP5, RELCH, RELL1, RESF1, REXO2, RFC2, RFK, RFT1, RFX1, RFX3, RFX5, RGCC, RGMA, RGMB, RGP1, RGS2, RGS5, RGS6, RHBDD3,
RHBDF1, RHOJ, RIC1, RIC3, RIGI, RIMS4, RIN3, RIPOR2, RIPPLY2, RLF, RLIM, RMI1, RMND5A, RMP64, RNASE4, RNASEH2B, RNASEK, RNASEK-C17orf49, RND1, RNF103, RNF121, RNF125, RNF139, RNF146, RNF149,
RNF169, RNF175, RNF182, RNF207, RNF212, RNF25, RNF34, RNF4, RNF7, RNPS1, RNU12, RNU6ATAC, RO60, RPA2, RPAIN, RPAP1, RPF2, RPIA, RPL10, RPL10A, RPL11, RPL12, RPL18, RPL22L1, RPL23A,
RPL27, RPL3, RPL32, RPL34, RPL35A, RPL37, RPL39L, RPL4, RPL5, RPL6, RPL7, RPL7L1, RPP25L, RPP30, RPP38-DT, RPPH1, RPRD1A, RPRD1B, RPRD2, RPS13, RPS15A, RPS19BP1, RPS21, RPS24, RPS26,
RPS27, RPS27A, RPS27L, RPS29, RPS3A, RPS6, RPS6KA5, RPS7, RPUSD3, RRAS, RREB1, RRM1, RRM2B, RRN3, RRP15, RRP1B, RSAD1, RSF1, RSPH14, RSPH3, RSPH4A, RTCA, RTL10, RTN2, RTRAF,
RUBCNL, RUNDC1, RUNDC3A, RUSC2, RYR3, S100A16, S100A4, S100A9, S100B, S1PR1, SACK1G, SACK1H, SACS, SAMD4A, SAMTOR, SAP30BP, SARNP, SARS2, SART1, SART3, SASS6, SAYSD1, SBK3, SBNO2, SC5D,
SCAF1, SCAF11, SCAF8, SCARB2, SCD5, SCFD1, SCGB1C1, SCIN, SCLY, SCYL1, SDAD1, SDC2, SEC11A, SEC13, SEC22B, SEC22C, SEC23A, SEC31A, SEC61B, SEC62, SELENOF, SELENOK, SEM1, SEMA4A, SEMA5A,
SENP1, SEPSECS, SEPTIN12, SEPTIN2, SEPTIN7, SERBP1, SERF2, SERGEF, SERHL2, SERINC5, SERPINB8, SERPINF1, SERPING1, SERTAD3, SET, SETD4, SETD5, SETDB1, SETMAR, SETX, SF3B1, SF3B3, SFN, SFRP1, SFT2D2,
SGCE, SGF29, SGIP1, SGO1, SGTB, SH2B3, SH2D4A, SH3BP5L, SH3RF2, SH3TC2, SHD, SHISA2, SHISAL2A, SHISAL2B, SHKBP1, SHLD1, SHOC2, SHTN1, SIGIRR, SIGLEC7, SIL1, SIM2, SINHCAF, SIPA1L1, SIRAL2,
SIRT5, SIX3, SIX5, SIX6, SKA3, SKAP1, SKIDA1, SLAMF1, SLC11A2, SLC12A3, SLC12A5, SLC12A8, SLC13A2, SLC13A4, SLC15A2, SLC15A3, SLC15A4, SLC17A7, SLC17A9, SLC18A2, SLC19A2, SLC1A2, SLC22A5, SLC24A3, SLC25A12,
SLC25A21, SLC25A3, SLC25A33, SLC25A37, SLC25A38, SLC25A44, SLC25A48, SLC25A53, SLC25A6, SLC26A2, SLC27A6, SLC2A10, SLC2A13, SLC2A14, SLC30A7, SLC31A1, SLC33A1, SLC34A2, SLC34A3, SLC35A2, SLC35A4, SLC35A5, SLC35E3, SLC35F1, SLC35F2,
SLC35G2, SLC36A4, SLC38A1, SLC38A2, SLC38A6, SLC39A1, SLC39A13, SLC39A14, SLC44A2, SLC46A2, SLC49A4, SLC4A1AP, SLC4A9, SLC5A3, SLC5A6, SLC6A15, SLC6A9, SLC7A3, SLC9A1, SLC9A3-OT1, SLC9A8, SLC9B1, SLC9C1, SLCO4A1, SLCO4C1,
SLCO5A1, SLFN12, SLFN5, SLMAP, SLTM, SLU7, SMAP1, SMARCA5, SMARCAD1, SMARCB1, SMARCC1, SMARCD3, SMC3, SMC4, SMCO4, SMCR8, SMG7, SMG7-AS1, SMG9, SMIM11, SMIM15, SMIM20, SMIM26, SMIM29, SMO,
SMOC1, SMOC2, SMPDL3B, SMTNL1, SMYD5, SNCG, SNF8, SNHG15, SNHG6, SNORD121B, SNORD37, SNORD43, SNORD46, SNORD55, SNORD58B, SNRNP27, SNRNP40, SNRNP70, SNRPA, SNRPB2, SNRPD1, SNRPE, SNRPF, SNUPN, SNW1,
SNX14, SNX16, SNX18, SNX22, SNX24, SNX27, SNX32, SNX33, SNX6, SOAT1, SOCS4, SOD1, SOD2, SORD, SORT1, SOX1, SOX2, SOX5, SPAG7, SPAG9, SPATA17, SPATA24, SPATA31G1, SPATA32, SPATA6,
SPATS2L, SPCS3, SPECC1, SPEM1, SPG11, SPHK2, SPHKAP, SPINT2, SPMIP5, SPNS1, SPOPL, SPRING1, SPRYD3, SPTB, SPTBN4, SPTLC1, SPTSSA, SPTY2D1, SRBD1, SRCAP, SREK1IP1, SRF, SRGAP3, SRP14, SRP19,
SRP72, SRP9, SRPK1, SRPRA, SRSF1, SRSF11, SRSF2, SRSF5, SRSF6, SRSF7, SRSF8, SRSF9, SS18, SS18L2, SSBP1, SSBP2, SSC4D, SSH1, SSH2, SSR3, ST13, ST3GAL5, ST3GAL6, ST6GALNAC4, ST7,
ST7-AS1, ST7-OT4, ST7L, ST8SIA1, ST8SIA3, STAM, STAR, STARD10, STARD7, STAT2, STAT5A, STAT6, STAU2, STEAP2, STIP1, STK16, STK17A, STK36, STK38L, STK4, STOML2, STRBP, STRIP1, STRIP2, STRN,
STS, STT3A, STX12, STX17, STX18, STXBP6, SUCLG2, SUCO, SUGCT, SULF2, SULT1A2, SULT1C2, SUPT20H, SUPT7L, SUZ12, SV2B, SV2C, SWAP70, SYAP1, SYF2, SYNGAP1, SYNPO2, SYT11, SYT13, SYT2,
SYTL2, TAAR6, TAB1, TAC1, TACO1, TACR1, TADA3, TAF1, TAF11, TAF12, TAF1D, TAF6, TAF6L, TAFA3, TAFA4, TAGLN, TARDBP, TASOR, TATDN1, TBC1D15, TBC1D24, TBCB, TBCC, TBCCD1, TBCK,
TBK1, TBL1X, TBP, TCAIM, TCEAL9, TCERG1, TCF12, TCF24, TCFL5, TCHP, TCIM, TCL1B, TCP11L2, TDG, TDP2, TDRD1, TEAD2, TEKTL1, TENT4B, TERC, TES, TESMIN, TEX14, TEX22, TEX30,
TFAM, TFAP4, TFCP2, TFDP2, TGFBI, TGFBRAP1, TGIF2, TGM3, TGOLN2, TGS1, THADA, THAP5, THAP6, THAP7, THAP7-AS1, THAP8, THBS1, THEM4, THG1L, THNSL1, THNSL2, THOC1, THOC5, THPO, THRB,
TIFA, TIGD1, TIGD4, TIMM10B, TIMM17B, TIMM44, TINAGL1, TINF2, TIPIN, TIPRL, TLCD1, TM2D1, TM4SF1, TMA7, TMC2, TMCO1, TMED1, TMED10, TMED2, TMED4, TMEM106B, TMEM109, TMEM11, TMEM116, TMEM125,
TMEM126A, TMEM128, TMEM131L, TMEM132E-DT, TMEM134, TMEM138, TMEM143, TMEM147, TMEM14C, TMEM161B, TMEM167A, TMEM167B, TMEM171, TMEM18, TMEM209, TMEM215, TMEM216, TMEM219, TMEM237, TMEM242, TMEM248, TMEM258, TMEM259, TMEM260, TMEM267,
TMEM268, TMEM272, TMEM38A, TMEM39A, TMEM39B, TMEM40, TMEM41B, TMEM43, TMEM60, TMEM62, TMEM68, TMEM80, TMEM87B, TMEM8B, TMEM94, TMPPE, TMSB4Y, TMT1B, TMTC4, TMUB1, TMUB2, TMX1, TMX2, TMX2-CTNND1, TNFAIP8,
TNFRSF10C, TNFRSF10D, TNFRSF11B, TNFRSF12A, TNFSF13, TNK1, TNPO3, TOB1, TOB2, TOE1, TOGARAM2, TOMM20L, TOMM22, TOPORS, TOR1AIP1, TOX, TP53, TPD52, TPD52L1, TPGS2, TPI1P2, TPP2, TPPP3, TPR, TPST1,
TRA2A, TRAF2, TRAF3, TRAF6, TRAIP, TRAP1, TRAPPC11, TRAPPC13, TRAPPC2, TRAPPC6B, TRAPPC8, TREH, TREML2, TRHDE, TRIAP1, TRIB2, TRIL, TRIM2, TRIM32, TRIM36, TRIM37, TRIM38, TRIM44, TRIM45, TRIM54,
TRIM56, TRIM7, TRIM71, TRIP11, TRIP6, TRMT13, TRMT5, TRNT1, TRPC4, TRPC4AP, TRPM7, TRPS1, TSEN34, TSFM, TSG101, TSKS, TSLIG1, TSPAN11, TSPAN2, TSPAN5, TSPOAP1, TSPYL3, TTC1, TTC16, TTC17,
TTC39A, TTC7A, TTI1, TTTY15, TUBA4B, TUBGCP3, TUFT1, TULP2, TULP3, TUT4, TVP23A, TWNK, TXLNB, TXN, TXN2, TXNDC17, TXNL1, TXNL4A, TYMS, TYW3, TYW5, U2AF1L4, U2SURP, UBAP1, UBAP2,
UBASH3B, UBE2D2, UBE2D3, UBE2I, UBE2K, UBE2L6, UBE2Q2, UBE2QL1, UBE3A, UBE3B, UBE3C, UBIAD1, UBL7, UBLCP1, UBN2, UBR2, UBTD1, UCHL5, UCP2, UFC1, UFSP2, UGDH, UGGT2, UGP2, UGT1A6,
UGT3A2, UHMK1, ULBP3, UMPS, UNC119B, UNC13B, UNC5C, UNC5D, UPF2, UPF3A, UQCC3, UQCR11, UQCRB, UQCRC1, UQCRC2, UQCRQ, UROS, USF1, USP1, USP10, USP11, USP16, USP24, USP3, USP32,
USP4, USP45, USP48, USP49, USP53, UTP11, UTP18, UTP23, UTP3, UXT, VAMP1, VAMP4, VAPA, VAT1L, VAV3, VDAC1, VEZT, VIPAS39, VIT, VMA21, VMA22, VMP1, VPS13A, VPS13B, VPS18,
VPS25, VPS26A, VPS33A, VPS35, VPS35L, VPS37A, VPS37C, VPS45, VTN, VWA8, VWDE, VWF, WAC, WARS2, WBP11, WBP2, WDFY1, WDFY2, WDFY3, WDFY3-AS2, WDHD1, WDR17, WDR20, WDR26, WDR36,
WDR4, WDR48, WDR49, WDR53, WDR54, WDR59, WDR5B, WDR6, WDR74, WDR75, WDR87, WDR91, WFDC10B, WFDC2, WFDC8, WIF1, WIPF2, WNT6, WSB1, WSB2, WTAP, WWP1, XAB2, XKR6, XKR8,
XPC, XPNPEP3, XPO5, XPOT, XRCC1, XRCC4, XRCC5, XRCC6, XRN1, XRN2, XYLT2, YAE1, YARS1, YEATS4, YES1, YIPF3, YJU2, YPEL3, YTHDC1, YTHDC2, YWHAH-AS1, YWHAZ, ZBED5, ZBTB35, ZBTB37,
ZBTB4, ZBTB40, ZBTB47, ZC2HC1A, ZC3H12A, ZC3H15, ZC3H6, ZCCHC17, ZCCHC7, ZCCHC9, ZCRB1, ZDBF2, ZDHHC14, ZDHHC15, ZDHHC16, ZDHHC17, ZDHHC3, ZDHHC5, ZER1, ZFAND2B, ZFAND3, ZFAND4, ZFAT, ZFP30, ZFP36,
ZFP42, ZFP69B, ZFPL1, ZFY, ZFYVE27, ZIC4, ZIK1, ZMAT2, ZMAT5, ZMPSTE24, ZMYM1, ZMYND11, ZMYND12, ZNF10, ZNF101, ZNF114, ZNF133, ZNF135, ZNF14, ZNF140, ZNF146, ZNF181, ZNF184, ZNF189, ZNF2,
ZNF20, ZNF214, ZNF24, ZNF252P, ZNF252P-AS1, ZNF254, ZNF260, ZNF263, ZNF266, ZNF274, ZNF281, ZNF300, ZNF302, ZNF317, ZNF335, ZNF341, ZNF345, ZNF350, ZNF385D, ZNF394, ZNF395, ZNF408, ZNF418, ZNF426, ZNF428,
ZNF429, ZNF431, ZNF44, ZNF454, ZNF471, ZNF48, ZNF484, ZNF486, ZNF487, ZNF490, ZNF493, ZNF501, ZNF513, ZNF517, ZNF518A, ZNF524, ZNF536, ZNF542P, ZNF544, ZNF546, ZNF565, ZNF566, ZNF568, ZNF577, ZNF579,
ZNF582, ZNF584, ZNF585B, ZNF586, ZNF589, ZNF613, ZNF615, ZNF626, ZNF644, ZNF646, ZNF668, ZNF672, ZNF687, ZNF695, ZNF696, ZNF709, ZNF71, ZNF711, ZNF737, ZNF74, ZNF749, ZNF76, ZNF763, ZNF776, ZNF785,
ZNF79, ZNF790, ZNF791, ZNF793, ZNF8, ZNF823, ZNF827, ZNF829, ZNF830, ZNF836, ZNF844, ZNF846, ZNF85, ZNF876P, ZNF880, ZNF91, ZNHIT6, ZNRF1, ZNRF2, ZPBP, ZRANB3, ZSCAN12, ZSCAN21, ZSCAN22, ZSCAN25,
ZUP1, ZWILCH

Gene list: H2BK12ac_H1
